Gene list: Multiple myeloma
Species: Homo sapiens
Database: Enrichr library Rare Diseases AutoRIF Gene Lists
Set type: genes associated with a disease
Resource: https://amp.pharm.mssm.edu/geneshot/

Genes (105):
ABCB1, APC, ATF4, ATM, BAD, BAX, BCL2, BCL2L1, BCL6, BCR, BRAF, BRD4, BTK, C3, CARS1, CASP3, CASP8, CAST, CCK, CCL2, CCL3, CCND1, CD14, CD19, CD200,
CD27, CD274, CD28, CD34, CD38, CD4, CD40, CD44, CDK4, CDKN1A, CDKN2A, CIC, CRBN, CRP, CTLA4, CXCL12, CXCR4, DIS3, DKK1, DNMT1, EFS, EGFR, EMD, EZH2, F7,
FGFR3, FOXP3, GAN, GEM, HDAC6, HGF, HIF1A, HLA-A, IKZF1, IKZF3, IL10, IL17C, IL6, INA, IRF4, JAK1, JAK2, KIT, KRAS, KY, MAF, MCL1, MDM2, MSC, MTOR,
MUM1, MVD, MYC, MYD88, NODAL, NOTCH1, NRAS, NSD2, PAPPA, PDCD1, POLE, PTEN, PTH, RB1, REN, RHO, RUNX2, SCT, SDC1, SLAMF7, SRC, STAT3, TENT5C, TLE5, TNF,
TNFSF11, TP53, TRAF3, VEGFA, XBP1
